Organism: Mus musculus
Source: miEAA, NPInter mature

microRNAs (7):
mmu-miR-16-1-3p mmu-miR-201-5p mmu-miR-21a-3p mmu-miR-27b-3p mmu-miR-31-3p mmu-miR-423-3p mmu-miR-669b-5p

microRNA set: Bace1
